# a list of alternative splice

Organism: Homo sapiens
Source: Enrichr library Enrichr Users Contributed Lists 2020
Set type: gene lists contributed by users
Resource: https://maayanlab.cloud/Enrichr

Genes (68):
- SSB (small RNA binding exonuclease protection factor La)
- DDX20 (DEAD-box helicase 20)
- PAFAH1B1 (platelet activating factor acetylhydrolase 1b regulatory subunit 1)
- SNRPD2 (small nuclear ribonucleoprotein D2 polypeptide)
- AGO1 (argonaute RISC component 1)
- SNRPC (small nuclear ribonucleoprotein polypeptide C)
- SNRPE (small nuclear ribonucleoprotein polypeptide E)
- MYL6 (myosin light chain 6)
- HNRNPK (heterogeneous nuclear ribonucleoprotein K)
- EIF4A1 (eukaryotic translation initiation factor 4A1)
- EHD4 (EH domain containing 4)
- EHD1 (EH domain containing 1)
- RRP1B (ribosomal RNA processing 1B)
- SNRPD3 (small nuclear ribonucleoprotein D3 polypeptide)
- YWHAG (tyrosine 3-monooxygenase/tryptophan 5-monooxygenase activation protein gamma)
- SRSF6 (serine and arginine rich splicing factor 6)
- EIF3B (eukaryotic translation initiation factor 3 subunit B)
- NUDT21 (nudix hydrolase 21)
- CD5L (CD5 molecule like)
- EIF3C (eukaryotic translation initiation factor 3 subunit C)
- SNRPA (small nuclear ribonucleoprotein polypeptide A)
- EIF3L (eukaryotic translation initiation factor 3 subunit L)
- RALY (RALY heterogeneous nuclear ribonucleoprotein)
- HNRNPA1 (heterogeneous nuclear ribonucleoprotein A1)
- SNRNP70 (small nuclear ribonucleoprotein U1 subunit 70)
- YWHAZ (tyrosine 3-monooxygenase/tryptophan 5-monooxygenase activation protein zeta)
- PABPC1 (poly(A) binding protein cytoplasmic 1)
- ACIN1 (apoptotic chromatin condensation inducer 1)
- GEMIN5 (gem nuclear organelle associated protein 5)
- HNRNPH1 (heterogeneous nuclear ribonucleoprotein H1)
- FKBP5 (FKBP prolyl isomerase 5)
- SNRPD1 (small nuclear ribonucleoprotein D1 polypeptide)
- SKP1 (S-phase kinase associated protein 1)
- HNRNPA2B1 (heterogeneous nuclear ribonucleoprotein A2/B1)
- PABPC3 (poly(A) binding protein cytoplasmic 3)
- SNRPF (small nuclear ribonucleoprotein polypeptide F)
- PUF60 (poly(U) binding splicing factor 60)
- CBX3 (chromobox 3)
- GEMIN2 (gem nuclear organelle associated protein 2)
- LMNA (lamin A/C)
- AGO2 (argonaute RISC catalytic component 2)
- VCP (valosin containing protein)
- PCNA (proliferating cell nuclear antigen)
- SRSF1 (serine and arginine rich splicing factor 1)
- HNRNPA1L3 (heterogeneous nuclear ribonucleoprotein A1 like 3)
- RBMX (RNA binding motif protein X-linked)
- LIN28A (lin-28 RNA binding posttranscriptional regulator A)
- ELAVL1 (ELAV like RNA binding protein 1)
- SMN2 (survival of motor neuron 2, centromeric)
- HNRNPA1L2 (heterogeneous nuclear ribonucleoprotein A1 like 2)
- HNRNPA0 (heterogeneous nuclear ribonucleoprotein A0)
- SMN1 (survival of motor neuron 1, telomeric)
- HNRNPAB (heterogeneous nuclear ribonucleoprotein A/B)
- NACC1 (nucleus accumbens associated 1)
- EIF2S3 (eukaryotic translation initiation factor 2 subunit gamma)
- GLIPR2 (GLI pathogenesis related 2)
- MOV10 (Mov10 RNA helicase)
- RAN (RAN, member RAS oncogene family)
- SNRPG (small nuclear ribonucleoprotein polypeptide G)
- CDC5L (cell division cycle 5 like)
- ILF2 (interleukin enhancer binding factor 2)
- EIF3CL (eukaryotic translation initiation factor 3 subunit C like)
- AGO3 (argonaute RISC catalytic component 3)
- IGF2BP1 (insulin like growth factor 2 mRNA binding protein 1)
- LUC7L3 (LUC7 like 3 pre-mRNA splicing factor)
- SNRPGP15 (small nuclear ribonucleoprotein polypeptide G pseudogene 15)
- SNRPB (small nuclear ribonucleoprotein polypeptides B and B1)
- EIF2S3B (eukaryotic translation initiation factor 2 subunit gamma B)
